Organism: Drosophila melanogaster
Source: FlyEnrichr library GO Biological Process GeneRIF
Set type: genes linked to the term through PubMed papers that mention both

Genes (21):
- ey (eyeless)
- chinmo (Chronologically inappropriate morphogenesis)
- ap (apterous)
- Dh31 (Diuretic hormone 31)
- Nek2 (Nek2)
- Nplp1 (Neuropeptide-like precursor 1)
- dpp (decapentaplegic)
- pros (prospero)
- Su(H) (Suppressor of Hairless)
- Rbfox1 (RNA-binding Fox protein 1)
- esg (escargot)
- Capa (Capability)
- Actbeta (Activin-beta)
- AstA (Allatostatin A)
- wg (wingless)
- grh (grainy head)
- EcR (Ecdysone receptor)
- sc (scute)
- N (Notch)
- pnt (pointed)
- aop (anterior open)

Gene set: regulation of cell fate specification (GO:0042659)
